# NEURODEVELOPMENTAL DISORDER WITH MICROCEPHALY, SHORT STATURE, AND SPEECH DELAY

Organism: Rattus norvegicus
Source: Rat Genome Database disease ontology annotations
Evidence codes: ISO sequence orthology

This disease is an autosomal recessive disorder characterized by global developmental delay with severely impaired intellectual development.

Genes annotated directly (1):
- Trappc10 (trafficking protein particle complex subunit 10): ISO from OMIM; ISO from ClinVar PMID:25741868

Identifier: DOID:9008994
Synonyms: NEDMISS
Parent terms: is a Neurodevelopmental Disorders
